# ERAD pathway

Organism: Caenorhabditis elegans
Source: Gene Ontology annotations
Aspect: biological process
Evidence codes: IBA biological aspect of ancestor; IEA electronic annotation; IGI genetic interaction; IMP mutant phenotype; ISS sequence or structural similarity

The protein catabolic pathway which targets endoplasmic reticulum (ER)-resident proteins for degradation by the cytoplasmic proteasome. It begins with recognition of the ER-resident protein, includes retrotranslocation (dislocation) of the protein from the ER to the cytosol, protein modifications necessary for correct substrate transfer (e.g. ubiquitination), transport of the protein to the proteasome, and ends with degradation of the protein by the cytoplasmic proteasome.

Genes annotated directly (14):
- C47E12.3 (alpha-1,2-Mannosidase): involved in, IEA
- ubxn-4 (UBX domain-containing protein 4): involved in, IMP PMID:19822669; IBA
- cdc-48.2 (Transitional endoplasmic reticulum ATPase homolog 2): involved in, IGI with cdc-48.1 PMID:16647269
- npl-4.2 (Nuclear protein localization protein 4 homolog 2): involved in, IMP PMID:16647269; IBA
- arid-1 (AT-rich interactive domain-containing protein arid-1): acts upstream of or within, IMP PMID:30287474
- ufd-1 (Ubiquitin fusion degradation protein 1 homolog): involved in, IMP PMID:16647269; IBA
- fkh-9 (Forkhead transcription factor fkh-9): acts upstream of or within, IMP PMID:30287474
- png-1 (Peptide-N(4)-(N-acetyl-beta-glucosaminyl)asparagine amidase): involved in, IGI with SGD:S000001628, SGD:S000006017 PMID:17509531
- sel-1 (S5 DRBM domain-containing protein): involved in, IBA; ISS PMID:9043078
- rnf-121 (E3 ubiquitin ligase rnf-121): involved in, IMP PMID:20357004; IBA
- der-2 (Derlin-2): involved in, ISS; IBA
- ubc-14 (Ubiquitin-conjugating enzyme E2 G2): involved in, IBA; IEA
- ubql-1 (Ubiquilin): involved in, IMP PMID:19822669
- cdc-48.1 (Transitional endoplasmic reticulum ATPase homolog 1): involved in, IGI with cdc-48.2 PMID:16647269

Genes annotated directly: involved in, IBA (28):
- vms-1 (tRNA endonuclease vms-1)
- crt-1 (Calreticulin)
- rnf-145 (RING finger protein 145 homolog)
- hsp-4 (Endoplasmic reticulum chaperone BiP homolog;Heat shock 70 kDa protein D)
- F35B3.3 (USP domain-containing protein)
- rnf-5 (E3 ubiquitin ligase rnf-5;RING finger protein 5;RING-type E3 ubiquitin transferase)
- hsp-3 (Heat shock 70 kDa protein C)
- mans-1 (alpha-1,2-Mannosidase)
- rpt-4 (putative 26S proteasome regulatory subunit 10B)
- enpl-1 (Endoplasmin homolog)
- F07A11.4 (Ubiquitin carboxyl-terminal hydrolase;ubiquitinyl hydrolase 1)
- ecps-1 (Proteasome component Ecm29 N-terminal domain-containing protein)
- mans-3 (alpha-1,2-Mannosidase)
- C04E6.5 (ubiquitinyl hydrolase 1)
- mans-4 (alpha-1,2-Mannosidase)
- ZK688.5 (Ubiquitin-like domain-containing protein)
- C14B1.3 (F-box domain-containing protein)
- marc-6 (RING-type E3 ubiquitin transferase)
- ubxn-3 (UBX domain-containing protein 3)
- cup-2 (Derlin-1)
- sel-11 (E3 ubiquitin-protein ligase hrd-1)
- npl-4.1 (Nuclear protein localization protein 4 homolog 1)
- ubc-23 (UAS domain-containing protein)
- mans-2 (Mannosyl-oligosaccharide 1,2-alpha-mannosidase mans-2)
- cnx-1 (Calnexin)
- ubc-6 (UBC core domain-containing protein)
- ubc-26 (Ubiquitin-conjugating enzyme E2 J2)
- jamp-1 (JNK1/MAPK8-associated membrane protein homolog)

Genes annotated directly: involved in, IEA; IBA (4):
- B0303.4 (transmembrane and ubiquitin-like domain-containing family 1 protein)
- F48E8.4 (MRH domain-containing protein)
- ufd-2 (Ubiquitin conjugation factor E4 ufd-2)
- Y105E8A.2 (Endoplasmic reticulum lectin 1)

Shown not to apply (1):
- erl-1 (Erlin): involved in, IMP PMID:22269071

Further genes annotated to more specific terms (3):
- F10C2.5 (alpha-1,2-Mannosidase)
- ZC506.1 (alpha-1,2-Mannosidase)
- Y54G2A.18 (Endoplasmic reticulum transmembrane protein)

Identifier: GO:0036503
Synonyms: endoplasmic reticulum-associated degradation; protein degradation by ERAD
Parent terms: is a proteasomal protein catabolic process; is a response to endoplasmic reticulum stress; is a response to chemical
Child terms with annotated genes: retrograde protein transport, ER to cytosol (4); ubiquitin-dependent glycoprotein ERAD pathway (2)
